# constipation

Organism: Homo sapiens
Source: Harmonizome dataset GeneRIF Biological Term Annotations
Set type: biological term
Association: gene-biological term associations from literature-supported statements describing functions of genes
Measurement: association by literature curation

Genes (17):
- ANO1 (anoctamin 1)
- AQP3 (aquaporin 3 (Gill blood group))
- AQP4 (aquaporin 4)
- AQP9 (aquaporin 9)
- CDC42 (cell division cycle 42)
- FAAH (fatty acid amide hydrolase)
- KIT (KIT proto-oncogene, receptor tyrosine kinase)
- NXPH1 (neurexophilin 1)
- PTGS1 (prostaglandin-endoperoxide synthase 1)
- PTGS2 (prostaglandin-endoperoxide synthase 2)
- PYY (peptide YY)
- S100A8 (S100 calcium binding protein A8)
- SLC6A4 (solute carrier family 6 member 4)
- SLC6A8 (solute carrier family 6 member 8)
- TAC1 (tachykinin precursor 1)
- TNFSF15 (TNF superfamily member 15)
- VIP (vasoactive intestinal peptide)
